selenocysteine-tRNA ligase activity (GO:0098619)
Homo sapiens, miEAA, GO Annotations indirect mature

microRNAs (26):
- hsa-miR-1207-5p
- hsa-miR-1237-5p
- hsa-miR-1245b-3p
- hsa-miR-16-5p
- hsa-miR-1909-3p
- hsa-miR-26a-5p
- hsa-miR-29a-3p
- hsa-miR-30a-5p
- hsa-miR-4488
- hsa-miR-4506
- hsa-miR-4525
- hsa-miR-4697-5p
- hsa-miR-4716-3p
- hsa-miR-4763-3p
- hsa-miR-4790-3p
- hsa-miR-486-3p
- hsa-miR-5010-5p
- hsa-miR-5187-5p
- hsa-miR-636
- hsa-miR-6721-5p
- hsa-miR-6722-3p
- hsa-miR-6741-5p
- hsa-miR-6794-5p
- hsa-miR-6798-5p
- hsa-miR-6846-5p
- hsa-miR-6848-5p
